# insulator

Organism: Homo sapiens
Source: Harmonizome dataset GeneRIF Biological Term Annotations
Set type: biological term
Association: gene-biological term associations from literature-supported statements describing functions of genes
Measurement: association by literature curation

Genes (21):
- SRA1 (steroid receptor RNA activator 1)
- PARP1 (poly(ADP-ribose) polymerase 1)
- TRB (T cell receptor beta locus)
- ABCG1 (ATP binding cassette subfamily G member 1)
- SETD1A (SET domain containing 1A, histone lysine methyltransferase)
- KCNQ1 (potassium voltage-gated channel subfamily Q member 1)
- DDX5 (DEAD-box helicase 5)
- ANK1 (ankyrin 1)
- ZMYND10 (zinc finger MYND-type containing 10)
- CFTR (CF transmembrane conductance regulator)
- ZBTB33 (zinc finger and BTB domain containing 33)
- H19 (H19 imprinted maternally expressed transcript)
- CTCF (CCCTC-binding factor)
- RASSF1 (Ras association domain family member 1)
- STAG3 (STAG3 cohesin complex component)
- HBB (hemoglobin subunit beta)
- INSL3 (insulin like 3)
- STAG2 (STAG2 cohesin complex component)
- BRD4 (bromodomain containing 4)
- DLK1 (delta like non-canonical Notch ligand 1)
- STAG1 (STAG1 cohesin complex component)
